Organism: Homo sapiens
Source: Rat Genome Database disease ontology annotations
Evidence codes: EXP inferred from experiment; IAGP association of genotype and phenotype

Genes annotated directly (1):
- RIPOR2 (RHO family interacting cell polarization regulator 2): EXP from CTD; IAGP from OMIM; IAGP from ClinVar PMID:25741868; 1 more

Disease: autosomal dominant nonsyndromic deafness 21
An autosomal dominant nonsyndromic deafness that has material basis in variation in the chromosome region 6p24.1-p22.3.
Identifier: DOID:0110551
Synonyms: autosomal dominant deafness 21; autosomal dominant nonsyndromic hearing loss 21; DFNA21
Parent terms: is a autosomal dominant nonsyndromic deafness
